Organism: Homo sapiens
Source: Harmonizome dataset HMDB Metabolites of Enzymes
Set type: metabolite
Association: protein-metabolite associations by manual literature curation
Measurement: association by literature curation

Genes (30):
APOC2, CEL, CES1, CPT1A, CPT1B, CPT2, DGAT1, DGAT2, GPAT3, LIPA, LIPC, LIPE, LIPF, LIPG, LPL, MGLL, MOGAT1, MOGAT2, MOGAT3, MTTP, P4HB, PLB1, PLIN4, PNLIP, PNLIPRP1,
PNLIPRP2, PNLIPRP3, PNPLA2, PNPLA3, PNPLA4

Set: TG(16:0/18:2(9Z,12Z)/20:4(5Z,8Z,11Z,14Z))[iso6]
Link: http://www.hmdb.ca/metabolites/HMDB05391
